PMC7967218 F2
Homo sapiens, Enrichr library PFOCR Pathways 2023

Study: PMC7967218
Set type: genes read from a pathway figure of a published paper
Resource: https://pfocr.wikipathways.org/

Genes (15):
- SMAD3 (SMAD family member 3)
- SIRT1 (sirtuin 1)
- RAB25 (RAB25, member RAS oncogene family)
- ST14 (ST14 transmembrane serine protease matriptase)
- GLI1 (GLI family zinc finger 1)
- TGFBR2 (transforming growth factor beta receptor 2)
- ESR1 (estrogen receptor 1)
- CDH1 (cadherin 1)
- SIRT2 (sirtuin 2)
- HDAC1 (histone deacetylase 1)
- EPCAM (epithelial cell adhesion molecule)
- HDAC3 (histone deacetylase 3)
- BMI1 (BMI1 proto-oncogene, polycomb ring finger)
- SMAD2 (SMAD family member 2)
- ESRP1 (epithelial splicing regulatory protein 1)
